PMC5589808-41598 2017 10983 MOESM8 ESM.xlsx-DOWN GENES FOLD CAHNGE 2 SERPI-GeneSymbol
Homo sapiens, Enrichr library Rummagene signatures

Study: PMC5589808
Set type: gene sets mined from supplementary tables of open-access papers
Resource: https://rummagene.com/

Labelled down (408):
AARS1, ABCA1, ADAM11, ADAMTS10, ADAMTS13, ADAMTS6, ADM2, ADPRM, ADTRP, AHR, AK5, AK8, ALDH1A3, ALDH1L2, ALS2, ANAPC1, ANK2, ANKRD1, ANKRD11, AP1AR, AREG, ARG2, ARHGAP26, ARHGEF2, ARHGEF28,
ASB1, ASNS, ASPN, ASS1, ATF3, ATF4, AVPI1, BACH1, BEND7, BEST1, BLTP3A, BMP2, BMP6, BNC1, BTG1, CALN1, CARD9, CARS1, CBLB, CBS, CCDC169, CCSER2, CD274, CDC42EP2, CDH4,
CDK17, CEBPB, CEBPG, CH25H, CHAC1, CLDN1, CLEC12B, CLMN, CNIH2, CNST, COL5A3, COLGALT2, CORO2B, COX19, COXFA4L2, CPED1, CREB5, CRHBP, CSGALNACT2, CSTA, CTH, CTSC, CXCL1, CXCL2, CXCL3,
DDAH1, DDIT3, DDIT4, DDX10, DIRAS1, DLC1, DMBT1, DNAH5, DUSP1, DUSP16, DUSP5, DYRK3, E2F5, EEF2KMT, EGR2, EIF2S2, EIF4EBP1, EPHB1, ERBB3, ERBIN, EREG, ERN1, ERRFI1, ESM1, ETS2,
ETV4, ETV5, EXOSC6, FAM167A, FAM241A, FAM24A, FAM24B, FAM86B1, FAM86B2, FAM90A1, FAM90A10, FAM90A12, FAM90A13, FAM90A14, FAM90A15, FAM90A16, FAM90A17, FAM90A18, FAM90A19, FAM90A20, FAM90A22, FAM90A23, FAM90A24, FAM90A26, FAM90A27P,
FAM90A2P, FAM90A5, FAM90A7, FAM90A8, FAM90A9, FBXO27, FGF2, FLRT1, FLYWCH1, FOSL1, FOXC1, FOXQ1, FUT1, FZD9, G0S2, GADD45A, GBP5, GCLC, GCNT2, GDF15, GFPT1, GLI1, GOT1, GPATCH4, GPCPD1,
GPRC5A, GPT2, GRPEL2, GTPBP2, GUCY1A2, H1-0, HAX1, HBEGF, HDAC9, HECW2, HEY1, HKDC1, HMGA1, HMGA2, HRK, IARS1, IDNK, IFRD1, IGFBP1, IGFBP3, IGSF1, IL12A, IL13RA2, IL1A, IL1B,
IL20RB, IL4R, IL6, INHBE, ISL2, ITPRIP, JAG1, JDP2, JMJD1C, JMY, KCNG1, KCNT2, KCTD15, KCTD16, KDM7A, KIT, KLF11, KLF4, KLF5, KLHDC7B, KPRP, KRT32, KRT33A, KRT83, KRTAP4-11,
LAD1, LARP6, LBX2, LIF, LONP1, LONRF1, LRRC2, LRRC75B, LRRC8D, LTF, LTO1, LURAP1L, LZTS3, MAFF, MAGI1, MAP1LC3B, MAP1LC3B2, MDGA2, METTL27, MFHAS1, MGLL, MICALL1, MKNK2, MKX, MMP1,
MSC, MTHFD2, MTHFD2L, MXD1, MXI1, NCOA7, NDST2, NECAB2, NEURL2, NGF, NHSL1, NIBAN1, NLRP10, NOXA1, NRROS, NTRK3, NUDT4, NUPR1, NXPH4, OCLN, ODC1, OPLAH, OR2T12, OR2T33, OR2T8,
ORM1, ORM2, OSBPL6, OSCAR, OXCT2, OXR1, PALM2AKAP2, PAQR5, PCK2, PDE4C, PDE4D, PDE9A, PFN4, PHGDH, PITPNC1, PKD1, PLA2G4C, PLCB1, PLCB2, PLIN4, PMAIP1, POU6F1, PPIL4, PPM1M, PPP1R15A,
PREX1, PRKCE, PROSER2, PRSS27, PSAT1, PSPH, PTPDC1, PTPRH, PTX3, PVR, RAB33A, RAB3IL1, RAI14, RASSF8, RBCK1, RCAN1, RETREG1, RGP1, RGS9, RIMKLB, RIMS3, RIPK2, RMND1, RND3, RNF185,
RNF41, ROBO4, RPH3AL, RPS24, S1PR1, SAMD4A, SDCCAG8, SERPINB2, SERPINF1, SESN2, SGK1, SH2D5, SH3RF3, SHB, SHMT2, SLC14A1, SLC1A4, SLC1A5, SLC22A15, SLC2A14, SLC2A3, SLC38A1, SLC3A2, SLC4A7, SLC6A9,
SLC7A1, SLC7A11, SLC7A5, SLC7A7, SMIM13, SMOX, SMPD3, SMYD3, SNAPC1, SOCS2, SPATA4, SPIRE1, SPRR2A, SPRR2B, SPRR2D, SPRR2E, SPRR2F, SPRR2G, SPRY2, ST3GAL1, ST6GALNAC3, STK32B, SYBU, SYNE3, SYT7,
SYTL3, TAF4B, TCEA1, TCP11L2, TFB2M, THBD, TIMM44, TMC7, TMEM200A, TMEM268, TMEM71, TMEM79, TMPRSS15, TNFAIP6, TNNT1, TNPO1, TRABD2B, TRIB3, TSC22D3, TSEN15, TTC16, TTC39B, TUBE1, TUFT1, TXNRD1,
UAP1, UBASH3B, UCP2, ULBP1, ULBP2, ULBP3, UNC5B, UPP1, USP25, USP36, USP53, VAC14, VEPH1, VLDLR, WARS1, WDR33, WDR45, XAF1, XPOT, YAF2, YARS1, ZDHHC11, ZDHHC11B, ZFAND2A, ZMAT1,
ZMYND12, ZNF419, ZNF585A, ZNF585B, ZNF623, ZNF768, ZNF773, ZPR1
